# Cognition Disorders (part 3 of 3)

Organism: Homo sapiens
Source: Harmonizome dataset CTD Gene-Disease Associations
Set type: disease
Association: gene-disease associations by manual literature curation
Measurement: association by literature curation

Genes, continued:
HOXA5, TRIM59, PSMD7, SLC14A2, TCEA3, PALMD, PURA, CD302, KIF14, TMED10, NKD1, ATP2A3, JCHAIN, COQ3, CPB2, EIF4G3, TSC22D2, TNIP1, SLC16A2, DSG2, NME3, ROBO1, CYB5R1, NDUFV1, SRPK1,
AHCYL1, RIPK1, NAT8, AQP7, CTF1, KRT14, ACAA1, GK, TSHR, TPP1, TPM2, CMBL, CARS1, RPL23, HMGA1, ALDOB, HSD17B1, AZIN2, BIRC7, GPR6, PLPPR4, WDR17, LSM8, ITGA11, MIR150,
ZNF84, ALKBH8, PRAG1, SFR1, JSRP1, HHATL, UHRF2, PODXL2, EXOSC1, TTC33, NFXL1, ABRACL, ZBTB26, SP8, MKX, RSPO2, CACNA1I, BMP8B, AGTR2, ADCYAP1R1, ENPP6, GUCA1B, TELO2, RBMX2, ZIK1,
AP5M1, SRGAP3, MLANA, TEX264, FLAD1, NCKIPSD, CHMP4B, MPHOSPH8, SLC25A39, ANAPC4, NKIRAS1, HAND2, TSLIG3A, SLC75A1, RMDN2, SH3GLB2, HELQ, CNTLN, MRPS16, SRP54, ISY1, TLL1, RPP40, UBL5, TM7SF3,
PTTG1IP, AMMECR1L, BRD1, SRRM1, COIL, PHC1, APOF, MRPL42, APPL1, CMTM8, ONECUT2, TMEM150A, WDR45B, ACSM5, USP33, BRI3, UBR1, TMSB15A, GPR17, WNT9A, GPR176, POGLUT2, P3H2, TET1, HOXB2,
EMC9, DHX36, RPP25, NUDCD1, CPSF1, SDF4, MYCT1, SNX8, SLC16A8, HUWE1, LNX1, TRIP4, ZBTB2, TUT7, SOX8, GJA3, U2AF2, RBBP5, RNASEH1, WDR31, RAB11FIP3, KCNG1, ING4, FAM171A1, NDUFC1,
CCR8, GOLPH3, MGAT4B, LDB1, VGLL3, TGDS, USP4, FAM13B, ACSS1, PDX1, N4BP2L2, AQP11, PLA1A, FAM20C, STK10, PLCG2, ATP5PF, CSPG4, RPIA, MT1H, ATP6V0C, EPN2, GEMIN4, EPS15, ALDH8A1,
NMU, CDK16, SLC44A1, RPS6KA5, FOXA3, IFITM3, NAB2, SNRPB, FOXD1, TNFRSF14, DAO, SSBP1, SMC3, RPL21, ACSL6, SPRY1, DLEU2, ARRDC4, STK17A, PYGL, ENPEP, SORBS1, HNMT, ALDH1L1, KIF22,
IVD, SLC22A12, IDE, GINS1, ATP5F1C, CDC37, PYY, GTF2H5, TRAIP, CHST15, PIDD1, UBTF, MRAP, OSM, YRDC, ITM2B, NUP210, PCP4, ZBP1, SRRM2, KRT4, LMNB2, GABPB1, MMP16, CKAP2L,
ALDH1A2, CORO2A, PIPOX, KCNE2, EHBP1, SCG2, CLIP4, MT-CYB, SEPTIN11, LAMA1, CAMKK1, HOXA4, SLC36A1, ADPGK, LPCAT2, JPT2, ZNF652, CHPF, RILPL2, SLC38A6, TLNRD1, EMD, UBAC1, TSPYL4, RRP9,
IGSF3, COPS5, TREH, HOOK1, SV2A, CERS4, AP2A2, MRPS25, KCNC1, B4GALT2, RUFY2, MRTO4, FUT7, CBFA2T3, CYP20A1, UBIAD1, NONO, SYTL5, NLRP12, MAP4K2, AP3S1, RIOK2, RNASEL, RRP15, LIMD2,
HYCC1, GCC1, RAB25, LCOR, HERPUD2, HECTD2, ATN1, SLC30A6, RSPO3, MRPL50, BLK, MOCS2, TREM1, IGFBPL1, SNRPG, ACOT8, TSSC4, RRAGA, FIG4, CHRD, LRP12, MRPL38, PLD4, BRMS1, TXNRD3,
UBE2E1, VPS33B, GGTA1P, NDUFB10, SEMA4G, NTM, FAM13C, ITGAX, COX5B, KRT7, CHAF1B, KCNJ8, APLN, NIBAN1, TNFRSF10A, ETHE1, G3BP1, PLD3, RAD54B, ABCB6, SPRED2, RAB5A, POLR3K, UBE3A, PSMD6,
KCNK2, UAP1L1, JAM2, UPF3B, ITIH1, FOXJ1, MAGED2, SHISA2, FCGRT, SFXN4, MEF2D, GRB7, TFEC, PIM3, PFN4, ZNF511, WDR27, PRSS36, PELI3, RGS3, KCNN2, RAD51C, IL2RB, ASPA, TP73,
ALK, FOXS1, LY6G6D, TRIM3, KATNBL1, DALRD3, DENND2A, SNAPC2, SLC4A1AP, POM121, PRDM4, TIPRL, FGF17, PRXL2B, RTN4RL2, GUCA2A, MAST1, STAP1, EVPL, INTS4, GPATCH3, PELP1, RPUSD1, BMP8A, UBP1,
ANGPT4, CCDC15, CHPF2, PARS2, C1QTNF7, PRR18, FHIP1A, PGLYRP2, DYNLT2, TRMT11, ABCC12, LPIN3, SYNGAP1, ZNF143, SLC18A3, ADAM11, FAM76B, NCOA5, RPAIN, UBE2R2, CEMIP, MUC13, ENTPD4, SUCNR1, DNAJC19,
LAPTM4B, SLC13A4, TCEA1, CDC5L, KCNK3, YTHDF2, PLA2G4C, TWF2, EPDR1, TMEM86A, PRPF18, SECISBP2, EXOC2, UBASH3B, DERL2, RASSF7, ADAT2, BRI3BP, ABHD14A, CLCC1, SCAPER, USF1, RHOF, PNPT1, PRPF31,
SCCPDH, GRHL3, ELF2, EIF2B1, PRKAG1, SLC4A11, RAB43, CAPN10, HOXC6, STXBP5, FGGY, UBXN1, DYM, EID3, CAPRIN2, PRR15, NOP16, APOLD1, THOC1, VCPIP1, TTC7B, TSPAN1, USP47, NUP35, MCUB,
BCCIP, STUB1, CLDN15, SLC8B1, CDH13, H3-4, PXN, SLCO1B3, GLA, HPSE, MSMB, HTR1D, P2RX2, CBX7, AQP8, GLRX3, BAIAP2, NHERF2, NDUFB2, EPHB2, CHRNB1, HMGN1, SLC28A2, TBX21, FNTB,
PSME3, BCKDHA, CDK2AP2, LRP4, MFN1, PTPRJ, SEC62, CDV3, UGT1A10, IVL, SLC39A4, TYMP, DMD, IGFBP6, XRCC4, SLC31A2, EFHD2, JAK3, SLC14A1, PSMA3, COMTD1, SEC31A, IRX5, KDM5B, TFR2,
MLEC, AKT3, FUCA1, CHRNE, TOLLIP, NNAT, RAB3B, APOBEC3B, SF3B1, GPX7, MMACHC, DSPP, NKD2, MCHR1, RLF, SYT7, CITED1, IGSF10, SLC38A5, OSTM1, CPXM1, ANO10, RETN, DOCK7, RASL11A,
IGSF8, RPS25, SNAPC1, TMSB4X, RFC4, CBX2, COMMD10, ATAD5, TCIRG1, RARS1, EVA1A, EDN3, NSL1, CCL21, TMCC3, TM9SF2, LPAR6, JPH3, UQCRQ, SLC34A2, DBI, ANKRD46, CAB39L, ABCA7, TMEM123,
MCOLN1, CACNB4, SLC26A11, ARHGEF17, NUDT9, LMO1, THRAP3, TMT1B, TSGA10, VANGL2, ATP6V1H, VPS41, U2AF1, TUBA3E, MTMR6, OPN3, METTL1, ARL8B, TOR1AIP1, ASB9, BCAN, SPCS3, MYH1, FKBP2, GPX8,
SNHG32, ALOX15B, SIDT1, ZDHHC3, EDC3, CRNKL1, RRP1, RBM26, DROSHA, LINC00312, PSMG3, CYS1, ALDH3B2, SLAIN2, VPS52, CLRN3, ASAP2, UBE2D4, FBXO34, SLC27A6, ZFC3H1, ISLR2, HOXB8, DHX38, RNF32,
SNF8, FAM169A, SDK1, TTC4, BRINP2, MED12, SLC25A46, CRISP2, VPS11, TNKS, ASPDH, FAM167A, PIGY, ZZZ3, EIF4A3, TOP3B, PNPLA4, DPY19L3, TBC1D9, CYB5D1, SCAMP4, PAPOLG, ZPR1, BRIX1, LINGO2,
IQCB1, MRPL28, RGN, RFC2, CTSE, WDR1, CKAP4, PXMP2, ATIC, HS3ST1, KIF4A, GALNT1, VEGFB, TUBG1, LGALS7, H2BC5, SLC39A6, RIT1, AASS, CBFB, TSPAN7, RAD18, USP1, ALPI, PHEX,
SRSF2, NSDHL, CHST3, SKA3, MOS, COX7A2L, LHX8, PRUNE2, USP10, RHBDD2, SMIM14, TBX2, EED, PSMG1, BPNT2, KIF3C, B9D1, CDH16, TMED4, KAZALD1, GTF2F1, ACOX3, CCDC6, FBXL5, PRUNE1,
MACO1, DNAJC21, LIMS2, ERP27, RBKS, CGN, LONP2, EIF3I, HUNK, ZFX, OSBPL10, GOLIM4, TPCN2, GTPBP1, ATP8B2, SPP2, FBXO3, PLXNB1, MFAP5, VEZF1, MARCHF2, SUZ12, CPNE3, BTK, PLIN3,
ANKRD22, MRPL45, MYL11, CETN2, NDUFA10, LRP11, MOB3B, TMEM38A, NHSL1, ANKRD28, YARS2, PPM1H, RBMS3, TRPC1, GRAMD2B, CCL17, OGT, KRT1, POLD1, MARCO, APEH, RPL37A, PARD3, PIAS1, PMVK,
GTPBP2, POLQ, CAPNS1, ST14, MLLT11, C1QC, SRPK2, TPP2, LGR4, TNNT2, DPYD, BCLAF1, TCF19, MIR154, KPNA5, S100A7A, PCDHB2, CYP2B7P, UVSSA, USB1, ZSCAN10, TMEM219, BEND3, CHMP4A, UFC1,
SLC49A3, CPEB4, DAG1, MYCBP2, AUH, DYRK2, ZWILCH, CTNNAL1, OGN, SERP1, POLR2A, BZW1, CRYBA4, SORCS3, MAN2A2, PISD, CACNA2D3, TMEM156, EIF3K, YJU2B, CHRNB3, NEMF, OLFM4, UNC13A, MIER3,
DNAJC4, NKX2-2, PPME1, AATF, PRRC1, DLGAP2, TMEM256, TMUB1, KBTBD4, SAMD5, OCIAD1, DPM3, KCNF1, COX19, SCRN2, TMEM208, COPS9, AMIGO1, SVIP, NFATC2IP, MIA3, SLC9B2, CBFA2T2, GMIP, MSANTD3,
VPS37C, MARVELD3, MAST3, EMC6, PRDM13, MCPH1, LRSAM1, DIMT1, COX10, COL26A1, EDEM2, NAXE, EPN1, NVL, BAHD1, NAGPA, EID2, RHCG, GRAMD4, SFRP5, MBTD1, VARS2, ZP3, FOXG1, CD109,
NDUFB5, EPHB4, CAND1, RPL39, SCN2B, IL4I1, PRRG4, PPP3CC, HLA-G, FAM149A, NAPEPLD, INSL6, RAPGEF6, NFYC, WBP4, MRPL16, CREB3L2, DNAJC15, SHOC2, DCAF7, KLF1, BRD4, MBOAT1, MORC3, PPCS,
PSPC1, IMPDH1, PNMT, ATP6V0B, MYCL, RNF141, GREM2, PLS1, SSPN, SDAD1, SH3GL2, ABCA3, FTSJ1, API5, TIMM8A, GANAB, RAB21, ELK4, TNFAIP1, C1GALT1C1, SNX6, MARCHF7, CTHRC1, DOP1B, CLNS1A,
VPS45, BLMH, ARFGAP1, UBAP1, PTPRM, FIGN, PIK3AP1, CREBZF, CNMD, RASAL2, SBSN, NLN, TRIP10, SHROOM3, HUS1, KCNN4, IL13RA1, GRB2, C5, TRPA1, GPC3, GCKR, RAB3D, ACTN4, VSNL1,
SCN1B, NR5A1, EDN2, GRK3, BARD1, NOLC1, CENPK, LGALS2, LATS2, CRTAP, SRD5A3, SLC17A2, GJB6, ABI2, ADCY10, KCNA4, SPATA13, SREK1, EPHA3, LRP6, CHRNA6, ZFP91, UPF2, RASGRP2, CDYL,
WDR3, LCT, NAP1L5, MYBPH, GEMIN6, DYRK3, ITPA, NDUFB9, HIRIP3, GYS1, SMIM3, YKT6, SPRR1B, EBNA1BP2, ARHGEF12, NINJ2, BCS1L, NANOS1, SLC16A11, CHRNG, ADAMTS7, IMMT, MAPRE3, DNM1, GUK1,
REG3G, CENPS, DMTF1, FAM43A, SMARCA1, MRPL4, KAT14, NDUFC2, SLC9A7, ORC4, GDF9, ABCA8, NAT8B, MYH3, GBP3, POLB, CSRP1, ELOVL5, STRA6, NEIL3, APOC2, HILPDA, PRKAR1A, RARRES2, ETNK1,
NDUFA7, NUDT1, HMGCL, ADAMTS5, GSPT1, OAS1, MAP1LC3A, DPP7, UPK1B, FUBP3, NPTXR, DHX29, NUMBL, DCP2, EPHA8, COPS3, NCAPH2, HSPBP1, SEC14L3, MTIF2, WDR48, KLHL41, TNR, PAMR1, FCSK,
RUFY1, PARN, MIR134, GALNT17, POLR1E, EN2, MARVELD2, EMC8, SSH1, FTSJ3, MRPL27, MRPL22, WDR54, MTERF2, BUD23, CPNE2, SYDE2, E4F1, SHC3, TMIE, ATP12A, SOCS7, CASKIN1, GPR87, XKR5,
CEACAM5, CNIH2, OTOF, BTBD9, UNC5A, MINDY3, ZCCHC14, TM2D3, FEZF2, CLASP1, TSFM, MITD1, RSPO1, LRRC8E, THG1L, NEURL2, SMPD3, AEN, EMB, DLX2, RAD54L, CYLD, GAA, PSPH, KCNA2,
SLC6A20, DCPS, TRAK1, MS4A7, HOXD1, SLC6A14, MIA2, GLRX2, NUP98, RFX5, ASAP1, GNG5, TRRAP, ZKSCAN1, RAB3IL1, ARHGEF6, MT1M, PUS3, ATP6V1C2, RBM8A, SPIN4, NFX1, DGKG, POLR1H, IARS1,
LYNX1, KMT2E, MREG, MOV10, MTDH, PLEK, CETN3, SCARA3, CTBS, UGT2B28, PHLDB3, TBC1D1, DDIAS, SLC2A8, KRT80, EHMT1, NDE1, TEAD1, PDZRN3, OLFML1, SAXO6, VARS1, UBE2V2, CDK5RAP2, CMTM7,
GNPDA1, ACYP1, RARG, MLH1, RPA1, APOM, CLEC7A, KRT15, ECM1, KCNJ11, RDH11, PTGFR, NUDT7, PRKAB1, DDT, KDM3A, MSX2, LMAN1L, DNAH7, ZSCAN22, CRISP3, TRMT112, ARL14EP, DUOXA1, NOL12,
HENMT1, C1orf115, TSPYL3, ZFP1, LY6H, L3MBTL1, TPRG1L, C19orf12, GPN1, SHBG, ITFG2, MISO1, TEDDM1, STEEP1, PIAS2, GPX6, C3AR1, ITGAE, ZC3H12A, WDR6, TRIM54, SCX, LHFPL2, PTGES3, EHF,
TTLL12, CLK3, IPO7, LONP1, CSTF2, PRKX, RNF6, HIPK4, CPSF6, ERP44, MOGAT3, ALPK2, TTC39C, HCRTR1, SOX5, SLC25A11, MIR200B, ING3, RPL18, ARID4B, ABHD11, BCL11B, ZNF655, NSMCE3, DNAJB14,
UTP18, PGBD5, PPT2, PLEKHG5, NOXA1, CEP83, SYNPR, AHCYL2, MAN2C1, SPG21, LPCAT4, GSTZ1, TSPAN14, EIF4EBP3, AOAH, CHCHD7, OSGEPL1, PTPN23, UBE2J2, SRRT, ALKBH3, VTI1A, PHF8, HM13, GTF3C6,
HOXD9, UBQLN4, DRC8, POLDIP2, ZFP62, FUT9, SLC8A1, ZBED5, TOMM40L, REEP2, MEGF8, GRIP1, NUP62CL, POLL, GALNT4, PIEZO2, THSD4, BRF1, PTK6, PCGF1, ERLIN2, HAUS3, ARHGAP31, SLC25A44, ZBTB46,
DHX57, TYW2, ANKRD27, LRRC8B, STRA13, TXLNA, BCL9L, ERI1, POLR2B, COL23A1, TMEM9, C1QTNF1, WIPF3, TOE1, PHF13, C8B, TSKU, MANF, HEPH, H4C16, PSIP1, GLS2, PCOLCE, CD48, AXL,
CHRNB4, CYP11B1, S100G, SBSPON, FKBP14, GNS, BBOX1, TCEAL9, MRPL17, MAPK6, XIST, CPA2, OS9, HNRNPC, EEA1, PSMD3, PIK3IP1, NMT1, ATP5IF1, PLOD1, MOXD1, RCC2, KCNH1, NNMT, UBR4,
NCKAP1, GLRA1, PRPF19, HJV, TOR1A, TRPV6, NDUFA1, ARSA, MID1, OSBPL3, RAB10, SLMAP, NUP54, IMPDH2, TNRC6B, SLC5A6, PARP9, TCP11L2, SERTAD1, NPHP4, MEOX2, DEPDC1, RERE, NCAPD2, GLP1R,
TBCE, PDCL, SCRIB, CYP4X1, KLC3, B4GALNT4, MAML2, KCNN1, MAB21L1, GART, AGGF1, WDR43, SCML2, SNHG1, SNHG8, HSD17B11, RGS18, ATP5PO, ARL15, TRIM29, IPO9, BLTP3A, UTP25, PABPC1L, GALNT12,
IGDCC3, PTPN5, SYNRG, KLHL26, NEUROD4, APOA5, MED6, MED4, TOPORS, POLR1D, HOXB5, TOR2A, ACRBP, TXNDC11, DHX35, SLC10A6, MMP28, RTN4R, NOC4L, KAT7, ALYREF, AIFM3, PNMA1, INSM2, RGS7BP,
PGAM5, SCMH1, YOD1, BMF, PROKR2, STK17B, KLRC1, ABCC9, RFXAP, DPF2, TMEM229B, EIPR1, RAB11FIP5, ARGLU1, MTMR2, DTX3, SF3A1, CCS, C1QL3, MIR375, SH3D19, TNPO2, SRGAP1, SLC41A3, LAMTOR3,
ANAPC10, RPS7, COMMD5, ATP23, CYP21A2, ILDR2, RNF126, CSNK1G2, ZBED3, CNOT9, OSBPL11, GPANK1, B3GALT1, EDEM3, POLR2J, OSGEP, WNT10B, GLIPR2, RTN1, SLN, WDR12, GDPD5, MIR22HG, GLTP, ULK1,
STT3A, MECOM, IMPACT, MPZL2, KCNJ15, AGPAT4, CCNO, PADI4, RPL35A, RDH10, NDUFB6, SLC35B1, PCDH9, SLC30A7, PDE7B, TPST1, PLIN4, LDHD, COL4A5, TMEM98, IRF4, OXR1, RPS9, LAT, AKR1B10,
ACOT2, CXCR1, ENG, GYS2, BMP1, ESRRG, MVK, UQCRC2, GZMA, LRRN2, ZFP14, MIR379, TXNDC12, COA8, CIAO3, RPAP2, UNCX, SLC6A16, TIGD5, ZC3H10, GHDC, SARNP, LYSMD4, IPPK, DCST1,
ADAMTS18, OGFOD2, FBRS, SETD3, ZNF565, BIVM, WIZ, ETFBKMT, MED7, EMC10, CCNJL, LRFN5, C11orf24, BRSK2, GJD4, EXOC3L2, INTS14, RABL2A, ELFN1, KLHL7, HLA-A, ALG2, PPIH, THYN1, MYADM,
SGPL1, WDR46, PRKCSH, CLIC5, PKD1, CMTM6, GNG7, BAG4, PARG, ATP6V1C1, STAG1, RCN3, SETD5, MUM1, RUVBL2, H2BC12, MFAP2, GJB3, BTC, YES1, IL12RB2, MAX, AMPH, SLC45A3, SAMD9L,
TMEM43, ELOVL7, FZR1, ITGA3, RAP1A, GREM1, NLRP3, SLC46A1, SERBP1, CADM1, CLEC6A, TRAPPC6B, SELENOF, ANKFY1, MGA, HLA-F, ALG8, ZFP42, ANAPC7, TRIM8, CEP128, MRPS7, PWP1, PEF1, NADSYN1,
ZFP90, ALPG, TRMU, GPKOW, COQ5, KCTD20, RPS6KB2, DHX16, CNOT12, GLRX5, TAF6, EIF4E3, EXOSC7, LPAR3, MTHFSD, GALNT16, AMDHD1, DTNBP1, NEUROD2, CORIN, BTF3L4, MZF1, KDM5C, RSPH1, SBF1,
PHPT1, SLC37A2, DDX23, GTPBP6, NDUFA8, SLC5A11, ARHGEF19, PIBF1, DIRAS2, SNX2, TLX2, ATP5MK, AOPEP, ADAMTS15, ADCK5, ATP6V0E1, SIX4, DPF3, RALGPS1, THUMPD1, LRFN3, MEX3C, PRR7, CCR1, MRPL34,
SOCS4, NGRN, CASKIN2, MINDY2, LSM11, WDSUB1, FASTKD5, SPATA2L, SAG, NEURL1, YIPF3, RAB22A, LRRFIP2, OMA1, UGGT1, TRIM47, AMOT, STK11, SCN5A, NNT, SCARB2, VEGFD, UBE2J1, HAGH, ABI1,
AGPS, CPA1, HLA-DQA1, NFATC2, SEC14L2, NIT1, SERPINA5, ANP32B, FJX1, CYP2C18, KRT16, ABHD6, C5AR1, MT1L, POLH, NPDC1, MYL7, SNTG2, GALR2, CA4, HSD3B7, TNFSF14, BTD, AGTRAP, GASK1B,
CUL1, IL9, PLEKHA5, ST3GAL4, PPP1CC, FRK, KCND3, SLC1A6, SUOX, SMPD1, HLA-B, BASP1, TLR6, ACSBG1, ERGIC3, LRRC20, NPY2R, PLA2G3, RNF170, CALY, RMND1, NLE1, SCUBE2, DCTN6, EXT2,
CALR3, PLEKHF2, TSEN54, BMS1, DOCK2, THAP1, HSCB, CCDC25, UBE2G2, SPATA6, PRM1, KIF9, WHR1, EXTL1, RAB40C, LRRC41, NDFIP2, RABL3, MYL12B, AGO1, FAM120B, TBC1D2B, TBCK, FAM53B, AFG3L2,
REEP4, SYTL4, PLEKHH2, TTF1, VPS35, KCNK10, SLC25A26, IRX2, R3HDM2, EXOC8, MPP2, TMC7, PRDM16, COQ9, PCDH8, SLC2A13, NCKAP1L, PPP1R8, AP2S1, FMN1, HAUS8, SLC39A3, NAGS, OLIG3, PTGR3,
MRPL57, ECEL1, TESMIN, RTN2, KATNB1, PRPF39, PIGF, PMPCA, VPS4A, ATP13A1, UBAP2, GAPVD1, SNX27, MTMR9, ENY2, NARS2, TEX9, ANAPC11, LMTK1, ST7L, OTUD5, TMOD2, KDM2B, SLCO1A2, SFRP4,
AQP5, RBX1, NFE2, NUMA1, SURF4, CLCN5, RECQL, BMAL2, RFTN1, PNISR, NECTIN2, NELL2, SMOC1, HAAO, PANX1, FAR1, ING1, PTPRN2, GLI3, RPS4X, DLST, PDHA1, ERO1A, ALDH5A1, FBN2,
CAD, MBL2, DAP, MYH9, FLRT1, UBE3D, NSRP1, MIR663A, GATD1, FOXE3, MIR302B, RGR, TJAP1, TMSB15B, MADCAM1, ANKRD49, GALR3, ZNF189, DIRAS1, SRP14, BTN1A1, KLF17, IFI27L2, PHLPP2, GYG2,
POMGNT2, EXD1, GLDN, YBX2, RNF208, NOAZFP, GAL3ST2, WFIKKN1, CACNG8, FAM199X, ADAMTS17, RAVER2, HARBI1, LRRC61, TRIM46, PARP11, WDR55, GUF1, DCUN1D2, ATP11B, JOSD2, ISM2, DDX19B, HOXC8, RBM45,
RAB36, CFAP97, QTGAL, CADM2, SCT, CHAF1A, CCL1, KLK1, PEPD, RPS27L, MTCH2, EEPD1, SRSF11, CD58, SEL1L, SLC29A3, CBX4, NPHS2, PCYT2, ETNPPL, BRD8, ARIH1, PDGFRL, UQCRH, CREB5,
PRPS2, STK4, ATG12, DEGS1, TIRAP, EHD3, GCDH, DDX46, RPS14, SASH1, BMPR1A, IL18RAP, FAT3, SIAH1, MAB21L2, TAMALIN, PHOSPHO1, ZNHIT6, NCAM2, DNAH8, STX8, LSM7, SERAC1, HBG2, GOLGA8A,
EPB41L5, SERPINB6, HEMK2, SSBP4, DLX1, TEAD2, CHIT1, MIR15B, AEBP2, NIT2, MAGEE1, AFAP1L2, MFSD11, ARL2BP, BRWD3, MKRN1, TBC1D16, ESRP1, PLRG1, RFX4, AKIRIN1, MATN4, ZNF367, METTL27, ZHX3,
TMEM54, DDX4, TESK1, SLC19A3, KCNK12, MYOZ2, NRG2, SETD7, MAST4, IBTK, ADH6, PPP1R7, CDK18, AFF1, TASOR, ISCU, B3GALNT2, GNAT2, PPWD1, SENP2, RPL23A, RGL2, EML1, LARS1, LYVE1,
KATNAL1, PACS1, VEPH1, MYBPC2, PPFIA1, RAB1B, MRPL41, NETO1, MAPRE2, CYB5R2, EIF2AK1, MIR26B, STAM, CLEC3B, CCDC93, RPH3AL, FAP, LRRCC1, ESRP2, ELOC, STARD8, PRKRIP1, CCDC88C, VPS33A, STAC3,
COMMD1, CWC27, CLDN10, GRAMD1B, MRTFA, TP53I3, GRPEL1, PRODH, METAP2, ABCE1, INSL3, CRKL, CHRNA1, DPT, UBFD1, SCLY, GMDS, DDX39A, CGB3, MFN2, PAPSS1, SLC25A27, CCDC80, IDH3B, TACC2,
DUSP16, EHD4, PDIA5, CAMK1, PALM2AKAP2, MICAL2, RAB11A, DEDD2, IQGAP3, SCAMP1, KIR3DL2, IFNK, C6orf52, CCIN, PCDHB11, PTRHD1, AARS2, SINHCAF, ZNF346, FAM131C, ZNF846, MIEN1, ZNRF4, WDR38, PFKL,
PRDX4, F5, GPC2, ACOD1, ANKRD33B, GTF3C1, TMEM204, RRP7A, LRRC47, EDIL3, TICAM2, PTPN7, KMT5A, ICOS, SIRT4, TSG101, ATP13A2, PEX5, GZMK, UNC50, CASQ2, IGBP1, RPGRIP1, SNRNP200, C8G,
MAD2L2, ISL1, KRTCAP2, MIR214, HOOK3, SWAP70, BFAR, RSBN1, NEK7, NEK9, ZMYND11, SEC22B, VAPA, ANKRD13C, TBCEL, CCDC28B, FGF16, PRXL2A, AMDHD2, MIR27B, COPB1, XPO5, XPO7, XPOT, POLR1A,
DERL1, GPAA1, AFMID, NPRL3, SIRT7, IMP3, MED16, NOL6, OLIG1, REPS1, KRCC1, CPT1C, HYAL2, PKP1, PDIA2, CREBL2, TRIM33, CCNB1IP1, SIX5, TMEM147, RNF152, IFT27, CDK8, HDGFL3, GSC,
NLK, ST3GAL3, RBM43, PPM1J, SMC5, TOR1AIP2, BUD31, SNAPIN, MELTF, TMEM106A, CNNM2, HTATSF1, KLF7, AQP2, PPFIBP1, BPTF, NDST1, THPO, SLC12A5, CYP4F2, MACROD1, FXR1, EPHA4, SRSF10, NIPBL,
DSCC1, ROR1, ABHD3, SDHC, FLT4, MYO10, SEC24D, SERPINF2, TPBG, COQ10B, KL, SNX22, KLHDC1, POLR3F, MEMO1, OMP, WDR73, CALML3, TMEM121B, DNHD1, CMTR1, FSCN2, LRCH4, CCDC60, ZSWIM5,
PAF1, SPCS1, GALNTL6, TSPAN11, NKIRAS2, KLC4, CHST13, SORCS1, ERMAP, TLL2, MTRF1, EVC2, B4GALT3, IPO8, APCDD1L, GLTPD2, ZNF532, ST18, MNX1, EMC2, INTS9, FBXL18, RETREG2, MED25, SRMS,
FAM32A, ELAC1, INO80B, RBMS2, SH3BP1, TYW5, AP1AR, BEND6, TMEM216, MAPDA, C1QL1, HTR2B, UMPS, ITGA8, COL14A1, MTARC1, FAM111A, HDGF, EXOSC8, COL5A3, CLEC2D, FARSB, FNBP1L, GFPT1, PDE3B,
DEPDC1B, SELPLG, CISD1, NDUFS8, COX7A1, FAM162A, CNTN1, ABHD14B, BCL11A, RPS28, ICAM3, TMC4, VPS13C, SAP30, TTC27, EPB41L2, INPP4A, KLHDC2, RAB6B, IFT70B, KLHL12, GPC6, RWDD2B, AHI1, IL3RA,
CLDND1, ATAD1, POLR3G, URI1, SYF2, KLHL2, CEP350, MAP3K11, CERS6, MAN1A1, HDAC10, CNPY2, FNDC1, DHPS, TMEM53, H3C4, MAEA, FUT1, MGAT3, MED30, UBR5, CNST, TAF5L, TWIST2, CABIN1,
TSHZ3, QRSL1, REPIN1, GNPNAT1, SLC44A2, BCL7A, NCBP1, IFNAR1, PLXDC1, TRIM11, GNL2, NSMAF, CPPED1, CDC16, OASL, SVEP1, NPNT, GDF11, EARS2, CASP14, PPM1E, TEX2, MSH5, PACSIN3, ZMYM2,
TMLHE, AHNAK2, CLDN14, TPRA1, CIDEC, HRH2, PIMREG, CDC42EP3, CSRNP1, ARL4A, MIR34A, BAG2, HLA-C, SPINT2, ITIH2, SYNGR1, RAPH1, MPZ, MSI2, ACVRL1, TNFRSF8, SFTPD, JAG2, KDELR2, ELF1,
TIMM17A, S1PR2, ACE2, MT-CO3, CLEC10A, CAVIN1, RAB32, SOX17, APC, ZNF878, IL22RA2, PCDH20, CA5B, MIR376C, TNP2, TRAPPC13, APBA2, POU5F2, KIF17, RAVER1, RTP3, PLXNA1, ALOX12P2, DNAJC30, RGP1,
KDM1B, NKAIN2, KCTD14, CTSW, IP6K1, RRP8, NT5DC1, ZNF423, CDH18, SDE2, SYPL2, C8orf58, ARFGEF1, ANKRD13B, FEV, UBOX5, SYTL1, MYOZ1, STK32A, TMEM222, PRSS27, SSH3, TENM1, MYL3, CRYGS,
LGI3, TRIM41, PYM1, CNFN, POC5, TLX1, EPHX3, AMBRA1, DDX41, SDR9C7, SLC5A7, TPRKB, FPR2, ZDHHC12, SLC35D3, WDR37, UNK, RNF40, RBM42, RTL6, TAS1R1, FOXK1, ASB4, CWC22, KCNQ3,
CHST1, ERGIC2, KYAT3, PXYLP1, FANCB, IP6K2, PPIC, ARL13B, ZNF277, MAPKAPK3, FAM135A, AADAC, PPP1R14C, CHSY3, RAB5C, PREP, HSPA13, SCFD2, HDAC6, CERS2, NSUN2, CCDC50, LRATD1, ZNF217, USP31,
LCP2, TTC32, CRELD1, PGGT1B, YME1L1, EFS, TCEAL1, MRPL24, RRP12, KLHL28, GLIS2, MOGAT2, TRAF3IP2, RBMX, TUBB1, CACNA1H, CALN1, DCUN1D5, MT-ATP6, RCBTB1, DPAGT1, CELF5, N4BP2, ZCCHC3, GPR160,
LYRM7, AGA, MRPL2, TOR3A, HCN2, NELFCD, MRPL30, FOXK2, UGT2A1, CRYBG1, PCMTD2, PICALM, CSGALNACT2, GTF2IRD2, UNC5CL, PHF19, TUBGCP2, EXT1, ITGA2B, PLA2G5, RCN1, TAX1BP3, HSD17B3, CLDN3, PNPLA6,
UNC5C, PCSK4, MT-ND4, MIR155, WBP1, PREX1, NUP93, PLSCR2, H3-3A, CPZ, FZD3, IFI16, AP1S3, ITPKC, CCNY, GRWD1, KCTD5, BRAP, DBNDD2, WNK4, SMARCB1, MICA, SETD4, PLA2G15, PRSS35,
HYCC2, PPP2R3A, NXT1, DNASE2, ARHGEF18, EFNA4, IL17RA, AP1M1, CRBN, TXNDC9, CUTC, ARFGAP2, NEK1, USP25, SPOCK3, WIPI2, ELF5, CADPS, PTOV1, SULT4A1, ERI2, ING2, DMXL2, PRR13, TOM1,
PNPLA7, RAB38, ARID1B, SLC7A10, OGFR, WDR19, ARCN1, CHST11, WDR5, SPIRE1, CLP1, REEP1, LETM1, TENM4, DDX20, MNT, PKDCC, STK40, E2F6, CDKL4, ERCC6, PDE7A, ITGB8, MKNK1, DRD5,
PNN, CSNK2B, LYPLA1, ATP5MC3, GPLD1, IKBKE, LHFPL6, FGF23, AACS, RHOBTB1, ZNF135, PSMA8, ERCC4, LMTK3, TCP1, ZNF668, CFAP44, ZNF789, AK9, KRTAP5-4, C6orf132, RTBDN, CHP2, ZPLD1, ADAMTS14,
DHX34, RLIG1, C3orf38, CLEC4M, PLA2G4D, HHIPL2, NUDT17, PRSS42P, ZNF444, C1orf198, PDCD1LG2, GFM2, CD177, TRPM5, IKZF4, MORN2, ROBO3, EDA, AANAT, PHACTR3, MAP1S, ELP3, PEX11G, B4GALNT2, UTP14A,
PLGRKT, RINT1, TBC1D10B, COL21A1, ZNF703, DHX8, MRPL43, AGR3, WDFY2, ROM1, ARMCX5, PRAP1, CACNA2D4, TTC38, TBL2, PSD4, WDR86, HBZ, HAUS6, WNK2, CABLES2, VPS18, JTB, PIGZ, INO80E,
APMAP, POLR2I, TBX6, MRPL32, MON1A, DNAL1, FYTTD1, GRIPAP1, BAALC, MED26, STX18, EDARADD, CARF, SUDS3, DHRS13, POGZ, PYGO1, CHCHD4, HS6ST3, INTS12, EIF1B, SYAP1, SARM1, CBX8, TMEM203,
SFSWAP, GCOM1, RFX1, LRRC40, TLCD2, PADI1, LIN52, SETD1A, IFT52, SLC10A3, ZFP82, WRAP53, YIF1B, FOXJ3, TAF1B, SENP3, ADAMTSL1, NAA16, HINFP, SH3BP5L, SGPP2, NHEJ1, GAN, TANGO2, LYRM2,
RTCB, AGK, NIPA1, PPIL6, MOB3A, MIGA1, ABRAXAS1, TREX2, ELOVL4, DHRS4, TRPC6, SYT2, MTM1, SYNPO2, MAP3K20, HDAC8, FZD9, PRKRA, MFNG, C2CD2L, POLE4, EXOC4, EPHB6, DNAJA3, B3GALT4,
TNFRSF4, LILRB3, PEX14, CRMP1, ARHGEF1, RENBP, XPNPEP2, STK25, CLSTN3, MLX, TRPC5, PTPN18, RSRC1, WDR18, LSM4, ZFTRAF1, RPS20, HPD, RABGGTB, CTNNA2, STAB2, COL11A2, RIOX2, ATL1, FSTL3,
RAD1, CD82, PIAS3, ZFYVE16, LANCL1, GALNT6, ORMDL3, TXNDC16, LHX1, ANKH, NCEH1, MPP1, DR1, FERMT1, RPL34, UBE2M, TRAM2, FRMD8, RUNDC3B, CFL2, MEP1B, SLC22A17, SMPDL3B, E2F4, DYNC2I2,
CLDN6, LRP10, MSRB2, ITPR2, MFSD1, THBS4, RAB30, CASZ1, SUMO3, CXCL13, CAPN7, ELN

Link: http://ctdbase.org/detail.go?type=disease&acc=MESH:D003072
